TAC4 (Homo sapiens): relations recorded in curated interaction databases

TAC4 interacts with TACR1 (BioGRID/HPRD) [PMID 11786503]; TACR2 (BioGRID/HPRD) [PMID 11786503]; TACR3 (HPRD) [PMID 11786503].